Organism: Homo sapiens
Source: LncTarD

Positively regulated targets (1):
- MALAT1 (metastasis associated lung adenocarcinoma transcript 1): Pancreatic cancer, ceRNA(MiR-129-5p), apoptosis process(+);cell migration(-);cell proliferation(-); PMID 34660566

Regulator (lncRNA or gene): IPO7 (importin 7)
